GO Biological Process 2018
Organism: Danio rerio
Source: FishEnrichr
Each entry lists genes annotated to a Gene Ontology biological process.

## regulation of T cell differentiation (GO:0045580)
Genes: ndrg1b, irf7, mettl3, kat2a, fam49a

## gli2b
Genes: surf1, smo, agtpbp1, mib1, dla, dld, met, dlc

## myoblast differentiation (GO:0045445)
Genes: myog, ankrd1a, mkxa, ankrd2, ankrd1b, tnni3k

## T-tubule organization (GO:0033292)
Genes: stac3, cavin4b, dag1, dysf, tcap

## long-chain fatty acid biosynthetic process (GO:0042759)
Genes: asah2, acot11a, acot11b, elovl6, elovl5, acot12, acot7

## regulation of DNA damage response, signal transduction by p53 class mediator (GO:0043516)
Genes: smyd2b, plrg1, yju2, smyd2a, prpf19, scrt2

## exit from mitosis (GO:0010458)
Genes: clasp2, ube2s, ppp2r2d, chmp2a, chmp7, spast, chmp4ba

## proepicardium development (GO:0003342)
Genes: bmp4, tbx5a, hand2, acvr1l, pbx4, sox9b

## detection of mechanical stimulus involved in sensory perception of sound (GO:0050910)
Genes: tmem132e, chm, trpn1, tmc2b, tmc2a, cacna1da, pcdh15a

## si:zfos-2326c3
Genes: gpm6ba, rac1b, rac1a, rac1l, ankrd27

## positive regulation of stem cell differentiation (GO:2000738)
Genes: nudt21, ddx46, bloc1s2, supt5h, nelfb, rbm24a, nelfe

## neuromuscular process controlling balance (GO:0050885)
Genes: slc17a8, cdh23, otofa, otofb, cacna1da, clrn1

## embryonic body morphogenesis (GO:0010172)
Genes: trim71, smarcal1, ift122, kat6a, wnt5b, atp1a1a

## regulation of erythrocyte differentiation (GO:0045646)
Genes: lpar2a, cisha, spi1b, nfe2, rps19, ddx46, lpar3

## axon extension involved in axon guidance (GO:0048846)
Genes: dcc, ntn1a, col4a6, hnrnpr, col4a5, col19a1

## entrainment of circadian clock by photoperiod (GO:0043153)
Genes: per2, per3, fbxl3l, per1b, fbxl3b, per1a, fbxl3a

## ATP biosynthetic process (GO:0006754)
Genes: atp5mc1, atp5f1d, atp5pb, atp5pd, dlst, atp5mc3a, atp5mc3b, atp5mg

## histone H3-K4 methylation (GO:0051568)
Genes: smyd1b, si:ch211-269m15, wdr82, pagr1, ash2l, dydc2, unga, dpy30

## optic nerve formation (GO:0021634)
Genes: cdk5, klf6a, klf7b, gli2a, smarca4a, tuba1a

## auditory receptor cell development (GO:0060117)
Genes: jag1b, cdh23, tmem132e, dctn2, lmx1bb, slc26a2

## mitotic G2 DNA damage checkpoint (GO:0007095)
Genes: msh6, blm, mre11a, chek1, nbn, dtl, mrnip, ticrr

## negative regulation of ERK1 and ERK2 cascade (GO:0070373)
Genes: dusp3a, nf1a, dusp3b, nf1b, dusp6

## retinol metabolic process (GO:0042572)
Genes: retsat.1, dhrs9, retsat.2, aldh1a2, lratb.1, rdh1

## lysosome localization (GO:0032418)
Genes: borcs5, tmem106bb, map6b, map6a, kxd1, plekhm2

## ventricular cardiac muscle cell development (GO:0055015)
Genes: tomm70, opa1, myl7, cmlc1, myh7, bmp2b, mylk3

## regulation of bone mineralization (GO:0030500)
Genes: atraid, abcc6a, bmp2k, galnt2, enpp1, twist1b, fgf23, ankhb

## intrinsic apoptotic signaling pathway in response to endoplasmic reticulum stress (GO:0070059)
Genes: bbc3, tmem117, ddit3, tp63, bag6l

## regulation of mitotic spindle organization (GO:0060236)
Genes: bora, ccsapb, dync1li2, dync1li1, cltcb, cltca, rae1

## regulation of mesodermal cell fate specification (GO:0042661)
Genes: klf2b, eve1, ventx, klf2a, ved, vox, churc1, notch1a

## regulation of multicellular organism growth (GO:0040014)
Genes: orc1, ghrh, kmt5c, igfbp2a, kmt5b, ppib

## positive regulation of macroautophagy (GO:0016239)
Genes: sesn2, lrsam1, sesn3, si:zfos-80g12, sesn1, smcr8b, scocb, scoca

## negative regulation of neuron projection development (GO:0010977)
Genes: si:ch211-215c18, si:dkeyp-69c1, ngfrb, ngfra, inpp5jb, bicdl1, thy1

## pre-miRNA processing (GO:0031054)
Genes: drosha, ago2, mrpl44, lin28ab, dicer1

## skeletal muscle satellite cell migration (GO:1902766)
Genes: rhocb, rhoca, rhoac, rhoab, rhoaa

## muscle tissue development (GO:0060537)
Genes: zeb1a, mybpc2b, smo, pgm5, foxo1a, fkrp

## response to prostaglandin (GO:0034694)
Genes: fabp4b, nfe2l2a, keap1b, keap1a, cd36

## regulation of cell-cell adhesion mediated by cadherin (GO:2000047)
Genes: prnpb, htt, gna13a, gna12a, hs2st1a, flot2a

## fat cell differentiation (GO:0045444)
Genes: tmem120aa, mtch2, tmem120b, metrnla, fam120b, tmem120ab

## apical protein localization (GO:0045176)
Genes: dctn1a, pafah1b1b, pard6gb, crb2a, pals1a, vps18

## glucose import (GO:0046323)
Genes: LOC101882338, slc2a6, slc2a8, slc2a13b, slc2a10, slc2a2, slc2a12, slc2a1a

